Organism: Rattus norvegicus
Source: Alliance of Genome Resources disease annotations
Further genes annotated only to more specific terms: 1933
Evidence codes: IAGP association of genotype and phenotype; IDA direct assay; IEA electronic annotation; IEP expression pattern; IMP mutant phenotype

Associated genes (48):
- Ace (angiotensin I converting enzyme): implicated, IAGP PMID:9484988
- Adipoq (adiponectin, C1Q and collagen domain containing): marker via orthology, IEA based on ADIPOQ (Hsa)
- Apoe (apolipoprotein E): marker, IEP PMID:21416056
- Btg2 (BTG anti-proliferation factor 2): marker, IEP PMID:14697320
- Ccr5 (C-C motif chemokine receptor 5): marker, IEP PMID:22292067
- Cdc14a (cell division cycle 14A): implicated via orthology, IEA based on CDC14 (Sce)
- Cdc14b (cell division cycle 14B): implicated via orthology, IEA based on CDC14 (Sce)
- Col3a1 (collagen type III alpha 1 chain): implicated via orthology, IEA based on COL3A1 (Hsa)
- Col4a1 (collagen type IV alpha 1 chain): implicated via orthology, IEA based on COL4A1 (Hsa)
- Cpb2 (carboxypeptidase B2): marker via orthology, IEA based on CPB2 (Hsa)
- Cps1 (carbamoyl-phosphate synthase 1): implicated via orthology, IEA based on CPS1 (Hsa)
- Dll4 (delta like canonical Notch ligand 4): implicated, IMP PMID:20147986
- Edn2 (endothelin 2): marker via orthology, IEA based on EDN2 (Hsa)
- F12 (coagulation factor XII): implicated via orthology, IEA based on F12 (Hsa)
- F2 (coagulation factor II, thrombin): implicated via orthology, IEA based on F2 (Hsa)
- F3 (coagulation factor III, tissue factor): marker via orthology, IEA based on F3 (Hsa)
- F5 (coagulation factor V): implicated via orthology, IEA based on F5 (Hsa)
- F8 (coagulation factor VIII): implicated via orthology, IEA based on F8 (Hsa)
- Glo1 (glyoxalase 1): implicated via orthology, IEA based on GLO1 (Hsa)
- Gp1ba (glycoprotein Ib platelet subunit alpha): implicated via orthology, IEA based on GP1BA (Hsa)
- Grk2 (G protein-coupled receptor kinase 2): marker, IEP PMID:28653218
- Gsn (gelsolin): implicated via orthology, IEA based on GSN (Hsa)
- Hrh3 (histamine receptor H3): implicated, IDA PMID:15381834
- Id2 (inhibitor of DNA binding 2): marker, IEP PMID:11706002
- Il1rn (interleukin 1 receptor antagonist): implicated via orthology, IEA based on IL1RN (Hsa)
- Iqgap1 (IQ motif containing GTPase activating protein 1): marker, IEP PMID:15217908
- Mbl2 (mannose binding lectin 2): implicated via orthology, IEA based on MBL2 (Hsa)
- Mir320a (microRNA 320a): implicated, IMP PMID:26092503
- Mmp1 (matrix metallopeptidase 1): implicated via orthology, IEA based on MMP1 (Hsa)
- Mmp14 (matrix metallopeptidase 14): implicated via orthology, IEA based on MMP14 (Hsa)
- Mmp1b (matrix metallopeptidase 1b (interstitial collagenase)): implicated via orthology, IEA based on MMP1 (Hsa)
- Mmp2 (matrix metallopeptidase 2): implicated via orthology, IEA based on MMP2 (Hsa)
- Mmp9 (matrix metallopeptidase 9): implicated, IDA PMID:22552115 | marker via orthology, IEA based on MMP9 (Hsa)
- Nos3 (nitric oxide synthase 3): implicated via orthology, IEA based on NOS3 (Hsa)
- Nox4 (NADPH oxidase 4): marker, IEP PMID:19620512
- Pdcd4 (programmed cell death 4): marker, IEP PMID:20357187
- Pecam1 (platelet and endothelial cell adhesion molecule 1): implicated, IDA PMID:22552115
- Phactr1 (phosphatase and actin regulator 1): implicated via orthology, IEA based on PHACTR1 (Hsa)
- Proc (protein C, inactivator of coagulation factors Va and VIIIa): implicated via orthology, IEA based on PROC (Hsa)
- Proz (protein Z, vitamin K-dependent plasma glycoprotein): marker via orthology, IEA based on PROZ (Hsa)
- Rapgef3 (Rap guanine nucleotide exchange factor 3): marker, IEP PMID:18689492
- RT1-B (RT1 class II, locus B): implicated via orthology, IEA based on HLA-DQB1 (Hsa)
- RT1-Bb (RT1 class II, locus Bb): implicated via orthology, IEA based on HLA-DQB1 (Hsa)
- Sell (selectin L): implicated, IMP PMID:1717513
- Spp1 (secreted phosphoprotein 1): implicated via orthology, IEA based on SPP1 (Hsa)
- Tfpi (tissue factor pathway inhibitor): marker via orthology, IEA based on TFPI (Hsa)
- Thbd (thrombomodulin): implicated via orthology, IEA based on THBD (Hsa)
- Timp1 (TIMP metallopeptidase inhibitor 1): marker, IEP PMID:17569694

Disease: vascular disease
A cardiovascular system disease that primarily affects the blood vessels which includes the arteries, veins and capillaries that carry blood to and from the heart.
Identifier: DOID:178
Synonyms: vascular diseases; vascular disorder; vascular tissue disease
Parent terms: is a cardiovascular system disease
Child terms with annotated genes: artery disease (1409); ischemic colitis (2); thrombosis (94); STING-associated vasculopathy with onset in infancy (1); retinal vasculopathy with cerebral leukodystrophy (1); hereditary arterial and articular multiple calcification syndrome (11); anterior ischemic optic neuropathy (10); varicocele (9); capillary disease (19); retinal vascular disease (200); hepatic vascular disease (62); ischemia (1050); peripheral vascular disease (264); scimitar syndrome (2); vascular hemostatic disease (186); cerebrovascular disease (856); vasculitis (151); vein disease (63); Embolism and Thrombosis (105); Aneurysm (127); Reperfusion Injury (224); Angiomatosis (10); Veno-Occlusive Disease (8); Vascular Tissue Neoplasms (119); Myocardial Ischemia (503); vascular skin disease (139)
